Curated gene-disease associations, Comparative Toxicogenomics Database
Organism: Homo sapiens

Griscelli syndrome type 2: RAB27A (OMIM 607624)
Griscelli syndrome type 3: MLPH (OMIM 609227)
Groenouw type I corneal dystrophy: TGFBI (OMIM 121900)
Growth Retardation, Developmental Delay, Coarse Facies, And Early Death: FTO (OMIM 612938)
Growth mental deficiency syndrome of Myhre: SMAD4 (PMID 22158539)
Growth retardation, Alopecia, Pseudoanodontia and Optic atrophy: ANTXR1 (OMIM 230740)
Guanidinoacetate methyltransferase deficiency: GAMT (PMID 15651030)
Guillain-Barre Syndrome: PMP22 (OMIM 139393)
Gynecomastia: PRL (PMID 7878608, 9334596)
Gyrate Atrophy: OAT (OMIM 258870)
HAREL-YOON SYNDROME: ATAD3A (OMIM 617183)
HEARING LOSS, CISPLATIN-INDUCED, SUSCEPTIBILITY TO: ACYP2 (PMID 25665007); COMT (PMID 19898482); TPMT (PMID 19898482)
HEART AND BRAIN MALFORMATION SYNDROME: SMG9 (OMIM 616920)
HEART DEFECTS, CONGENITAL, AND OTHER CONGENITAL ANOMALIES: GATA6 (OMIM 600001)
HELSMOORTEL-VAN DER AA SYNDROME: ADNP (OMIM 615873)
HEMOCHROMATOSIS, TYPE 5: FTH1 (OMIM 615517)
HEMORRHAGIC DESTRUCTION OF THE BRAIN, SUBEPENDYMAL CALCIFICATION, AND CATARACTS: JAM3 (OMIM 613730)
HEPATIC LIPASE DEFICIENCY: LIPC (OMIM 614025)
HETEROTAXY, VISCERAL, 2, AUTOSOMAL: CFC1 (OMIM 605376)
HETEROTAXY, VISCERAL, 4, AUTOSOMAL: ACVR2B (OMIM 613751)
HETEROTAXY, VISCERAL, 5, AUTOSOMAL: NODAL (OMIM 270100)
HETEROTAXY, VISCERAL, 6, AUTOSOMAL: CFAP53 (OMIM 614779)
HETEROTAXY, VISCERAL, 7, AUTOSOMAL: MMP21 (OMIM 616749)
HETEROTAXY, VISCERAL, 8, AUTOSOMAL: PKD1L1 (OMIM 617205)
HHH syndrome: SLC25A15 (OMIM 238970)
HID Syndrome: GJB2 (OMIM 602540)
HIGH DENSITY LIPOPROTEIN CHOLESTEROL LEVEL QUANTITATIVE TRAIT LOCUS 12: LIPC (OMIM 612797)
HIGH DENSITY LIPOPROTEIN CHOLESTEROL LEVEL QUANTITATIVE TRAIT LOCUS 6: SCARB1 (OMIM 610762)
HIV Seropositivity: ALB (PMID 17209195)
HIV-Associated Lipodystrophy Syndrome: LMNA (PMID 18230615); ZMPSTE24 (PMID 18230615)
HOLOPROSENCEPHALY 11: CDON (OMIM 614226)
HOUGE-JANSSENS SYNDROME 1: PPP2R5D (OMIM 616355)
HOUGE-JANSSENS SYNDROME 2: PPP2R1A (OMIM 616362)
HUMAN PAPILLOMAVIRUS TYPE 18 INTEGRATION SITE 1: HPV18I1 (OMIM 167959)
HUMAN PAPILLOMAVIRUS TYPE 18 INTEGRATION SITE 2: HPV18I2 (OMIM 167960)
HUPPKE-BRENDEL SYNDROME: SLC33A1 (OMIM 614482)
HYDROCEPHALUS, CONGENITAL, 2, WITH OR WITHOUT BRAIN OR EYE ANOMALIES: MPDZ (OMIM 615219)
HYDROPS, LACTIC ACIDOSIS, AND SIDEROBLASTIC ANEMIA: LARS2 (OMIM 617021)
HYPERALDOSTERONISM, FAMILIAL, TYPE III: KCNJ5 (OMIM 613677)
HYPERALDOSTERONISM, FAMILIAL, TYPE IV: CACNA1H (OMIM 617027)
